Organism: Homo sapiens
Source: Enrichr library Orphanet Augmented 2021
Set type: genes associated with a disease
Resource: http://www.orphadata.org/

Genes (101):
TYROBP NMI CIDEB RNASE6 IRF2 LYZ GSTK1 TNFSF10 TRIM4 CAT CARD16 APOL1 PSMB10 MBNL1 TNFSF13 FBXO4 CASP4 MFSD1 SP100 IFIH1 DECR1 DENND2D VSIR IL6R MR1
SAMD9 DTX3L CD300LF IFI30 TMBIM4 DAZAP2 CD68 ARHGDIB CD302 CSF2RB IL10RB PSD4 ABHD14B UBA7 TNFRSF14 MNDA ERMAP FCER1A SQOR SAMD9L PARP9 MS4A4A PPP2R5A CALCOCO2 TRIM38
LSP1 ITGB2 GBP2 MOB3C ELF1 TAPBPL NCOA4 FGL2 GBP3 ACSL1 PLEK TLR1 IL15RA STING1 CCDC28A TBXAS1 CFD CTSS GIMAP2 B2M RGS18 TRADD PARP12 PLAAT4 HADHB
FYB1 CYTH4 TRIM34 NINJ2 APOBR IRAK4 CCR2 ACSL5 CTBS APOL3 ADGRE5 NAAA BTN3A3 NCF4 PSMB9 NCF2 EVI2B CARD6 PSME1 IFI35 OSTF1 SLC25A20 CD36 HSD17B11 SRGN
CASP1

Gene list: Acatalasemia ORPHA:926
